PMC7455079-jciinsight-5-140380-s227.xlsx-Supp Table 8-ILL1 T Cells FOXP3 FOXP3
Homo sapiens, Enrichr library Rummagene transcription factors

Study: PMC7455079
Set type: gene sets mined from supplementary tables of open-access papers
Resource: https://rummagene.com/

Genes (574):
PXMP4, SYMPK, TUT1, ST6GALNAC6, CLPP, USP27X, PARP3, EDC4, PIGP, PCBD1, ANKRD52, ZC3H7B, RPLP0P6, ENTPD6, PEX14, PELP1, RBM10, UQCC2, BCR, MRPS18A, PEF1, SNRNP25, BAX, PLEC, HGH1,
RPL29, POLR2H, CUEDC2, NOC2L, ATP13A2, ORAI1, NOL6, TAB1, CMTR2, PGP, ARFIP2, POLR2M, ETFB, ATP6V0E2, ZGPAT, BLOC1S3, GADD45GIP1, SLC27A4, SRCAP, ZNF511, CHCHD10, TMEM94, NAXD, FAM174C, HIRIP3,
NFATC1, ZNF672, GRAP, HIVEP3, ZNF32, GMEB2, SURF2, DUSP2, MTA1, SLC41A1, EHMT2, MRPS34, FLNB, PINX1, SPINT2, NDUFB11, NAA11, NELFB, ZBTB9, PKN1, TIMM44, RPLP0, RNF113A, COQ8A, CABIN1,
PSMC3, NOC4L, MRPL40, ACSS1, GRAPL, PEX16, TRIM68, TGIF2, JMJD8, R3HCC1, DOLPP1, ATP5ME, ABTB3, PDK2, AFMID, LSM2, TMEM250, CRYL1, CSTPP1, DHCR7, CNNM4, TRIM16L, CYC1, RANGAP1, CDK2AP2,
CDYL2, TMEM203, POLG, SBK1, DOLK, MRTO4, RPTOR, SMARCA4, RNASEH2C, SRRT, EEF2KMT, RUVBL2, TCOF1, PDCD2, CHERP, MRPL2, NDUFA8, PMVK, CCDC167, RNF220, ABHD14B, SLC39A14, REXO4, YDJC, HAUS8,
PFDN2, AEN, EMC10, FLAD1, FMNL3, TBC1D10A, PUF60, POLR3D, AMIGO1, RPL36, PRMT6, PIEZO1, EEF2K, BAG3, NT5C3B, ARPC5L, ADO, MPV17L2, PPP1R13B, CLUH, NR1D1, UBQLN4, CBX6, SLC20A2, DDX54,
DLGAP4, ATXN2L, BANF1, EXOSC6, AKR7A2, SGTA, CTBP1, TMEM222, PFKP, EEF1B2, ATP5F1D, SARS2, CNPY4, SET, MRPS33, HINT2, MEPCE, AKR7L, WDR46, KHSRP, COASY, LETM1, FKBP4, UCP2, POLR1H,
SNRPB, HSPD1, WDR18, PES1, MDC1, RNASEH2A, DHX30, TAF6, RMDN3, UNC45A, AAR2, CRY2, PLOD3, MRPL54, EMC6, PAIP1, CHCHD4, RNF126, DNPH1, TESK1, ZNRD2, PPARD, AKT2, IFFO2, FKBP2,
SETD1A, DPP9, INTS5, EEF1AKMT1, UNG, DCXR, OTUD7B, RUSF1, SEPHS1, PIAS4, ACOX3, MYBBP1A, ZNF436, PYCR2, EIF2S2, RPS19BP1, TMED3, PPARGC1B, ATG101, RPUSD4, SLC12A7, POLR2L, RPL7A, MVB12A, BRI3BP,
TMEM42, SIGIRR, YIF1A, GPATCH3, MAZ, ABHD15, BAP1, ZBTB3, FASTKD4, ZC3H12D, LLGL1, ACTR1B, LAT, ZNF689, LRATD2, LSM4, FBXL12, FDX1, LRP8, ZNF263, FAM171A1, TKFC, BYSL, FOXK1, TNFAIP1,
LZTR1, STK25, NDUFA7, RPS24, UNK, MRPL4, HMOX2, SNAPC5, ARRDC2, TMEM223, MEN1, ELAC1, CXXC1, RCE1, CAD, PEX26, DHX33, PVRIG, TMEM238, RPP38, NDUFA11, SUN2, ACOT1, CCDC107, LIMD2,
ABHD12, CABLES2, SPNS1, PGAP3, AXIN2, TRMT112, EHMT1, DUS1L, TBL3, ID3, DYRK2, PHF19, TMEM204, YRDC, NELFA, PITPNM1, RING1, EEFSEC, PLD4, ACOT2, COQ4, TRAPPC2L, SLC35B2, SNU13, CYP2U1,
CMTM8, GTF2H4, COMMD6, HSD17B10, PRICKLE3, RCC1L, HAX1, URGCP, ARL6IP4, BCAT2, RNPS1, NDUFA13, GTF3C5, ANGEL1, CCNQ, LAMTOR2, LONP1, PORCN, THOC6, PRAG1, PDRG1, HCFC1, FAM222B, TMCO4, TBCD,
ZBTB39, FBXL14, SPOUT1, SELENOH, SETSIP, RCC1, ZFP1, PRR12, TBC1D13, CD81, TUFM, MAN1B1, DHRS1, NOL4L, DMAC1, ARL2, SMAGP, ZNF2, PDCD5, SRF, TOE1, PATZ1, CIAPIN1, SERPINF1, LCMT2,
PTPN23, SMIM19, NAV1, RNF26, PLEKHB1, ACD, KAT5, COA4, TRIM35, PLGRKT, PTPRCAP, TSR3, DPH1, PFKL, AHCY, AMMECR1, TMEM229B, MLYCD, PRRC2A, SIPA1L3, TOMM40, NSG1, MYG1, UBXN1, GPAA1,
POLE, UQCC4, ZC3H4, ZMYM3, FOXK2, RTL6, IPO4, TSC2, LFNG, VPS51, POLD2, ZFP64, ODF2, ZNF526, FAM86B1, SELENOW, TMEM160, KCTD2, GEMIN4, MRPL11, SIL1, EBP, DDB2, NDUFS8, ATP5MC2,
NDUFS5, CPSF1, NISCH, H1-10, HERC2, TMTC4, LRFN3, RAB33A, AKR7A3, TSEN54, SF3A2, CIPC, DAG1, EIF5A, BCL9L, GIT1, SSR4, SREBF2, VARS1, RITA1, ZNF362, NMRAL1, ZBTB7A, SLC25A4, CXCR3,
SIT1, OTUB1, TRIM16, SLC5A6, GIMAP5, DNPEP, RAD9A, FAM86B2, TTLL1, STUB1, BRF2, CENPO, SMG9, TIPE1, MRPS2, USP20, PHPT1, RRP1, IL21R, INCENP, THAP7, NDUFA3, WDR54, RBM15B, POLR2I,
NSMF, ZDHHC4, CIAO2B, DPP7, THAP11, CD7, SYNGR2, BRPF1, THAP4, SPRYD3, ELK1, PIP5K1C, DALRD3, CSNK1G2, SCAMP4, RPS6KB2, PTPA, SF3B5, LYPLA2, CAMSAP1, MRPS16, SLC25A43, RABAC1, SINHCAF, POLE3,
INTS11, HDHD3, POMGNT1, PIAS3, PGPEP1, POP5, TEX264, EIF5AL1, RCN1, FAM89B, TRAP1, MPLKIP, MINK1, DNAAF5, NELFE, DAZAP1, NAGPA, NUTF2, URM1, CDK16, B3GALT6, TMEM39B, PRAF2, UQCR11, CCDC71,
MAD2L2, BCL7B, SMPD1, KEAP1, ALKBH6, CENPB, RRP7A, MFGE8, DHRS3, FDPS, PSKH1, SYS1, AKAP1, NABP2, SDF4, RETSAT, PEMT, TTLL12, POLR3H, YJU2, FICD, FBXW5, UBL4A, APRT, LYSET,
TRADD, NCOR2, OPA3, MRPL43, BIN1, ATP10A, NDUFS6, TOP1MT, RMND5B, UCK2, GOLGA3, ALKBH2, GPR132, RRP7BP, DPH2, NSDHL, MRPL38, PHRF1, TAF4, RIOX1, MIMS1, ABHD14A, IPO13, EML2, SYNE3,
NAA38, MYO1C, DDRGK1, RANGRF, ZDHHC9, BTBD2, HOXB2, KCNN4, MIEF1, TXNL4A, FOXP3, SYNJ2, RBM42, DYNLT3, IPPK, MCAT, CCDC134, BET1L, ZC3H18, RPAP1, GTF3C6, EIF3B, SEPTIN9, PTDSS2
